Gene list: Hereditary peripheral nervous disorder
Species: Homo sapiens
Database: Enrichr library Rare Diseases AutoRIF ARCHS4 Predictions
Set type: genes associated with a disease
Resource: https://amp.pharm.mssm.edu/geneshot/

Genes (200):
ABCA2, ABR, ACAP3, ADAM11, ADD1, ADGRB2, ADORA1, AGAP3, AGPAT3, AKT1, ANAPC2, ANKRD52, AP1B1, AP2M1, AP3D1, APP, ARF3, ARHGAP35, ARHGEF11, ARHGEF2, ARHGEF25, ARL8A, ASPNAT, ATN1, ATP13A2,
ATP1A3, ATP6V0C, ATXN2L, ATXN7L3, BAG6, BCL2L2, BLTP2, BRSK1, BTBD2, CADM3, CALM3, CAMKK2, CAMTA2, CAPNS1, CD81, CDC42BPB, CENPB, CEP170B, CHMP4B, CIC, CLCN7, CLIP2, CLPTM1, CLSTN3, CLUH,
CNTNAP1, CPLX1, CPLX2, CTIF, DAB2IP, DCTN1, DGKZ, DIRAS1, DLG4, DNAJB2, DNAJC5, DNM1, DVL1, DYNC1H1, DYNLL2, ERF, FAIM2, FAM168A, FAM168B, FBXL19, GABBR1, GANAB, GAS7, GDI1, GIT1,
GNB1, GNB2, GNL1, GPRC5B, GRIN1, GRINA, GSK3A, HCN2, HDLBP, IGSF8, INF2, INPPL1, INTS1, IQSEC2, ITPK1, KCNC3, KCNJ9, KCTD2, KDM5C, KIF1C, KLC2, LAMP1, LGI3, LMTK3, LYNX1,
MAP1A, MAP3K10, MAP4, MAP7D1, MAPK8IP1, MAPK8IP3, MAPRE3, MEGF8, MINK1, MLLT1, MPRIP, MTSS2, MTURN, NACC1, NACC2, NCDN, NCOR2, NCS1, NDST1, NELFB, NEURL4, NFE2L1, NGEF, NOP9, NUCB1,
OGDH, PACSIN1, PDXK, PHRF1, PHYHIP, PI4KA, PIP5K1C, PKD1, PLEKHB1, PLEKHM2, PLXNB3, PNPLA6, PPFIA3, PPP1R12C, PPP1R9B, PPP2R2C, PPP2R5B, PPP3R1, PRKACA, PRKAR1B, PRRC2A, PTPA, PTPN23, RAB35, RALGDS,
RANGAP1, RAP1GAP, REXO1, RNF187, RP5-1187M17.10, RUSC2, RUSF1, SBF1, SCAF1, SDF4, SEPTIN4, SEPTIN5, SH3GLB2, SIN3B, SIRPA, SKI, SLC12A5, SLC25A23, SLC4A2, SMG5, SNPH, SORT1, SPTAN1, SPTBN4, SREBF2,
STRN4, SUPT6H, SYN1, TAOK2, TBC1D9B, TEF, TFE3, THRA, TMEM184B, TMEM259, TMEM63B, TNPO2, TOLLIP, TOM1L2, TPCN1, TPPP, UPF1, USF2, USP5, WBP2, YWHAG, ZC3H7B, ZDHHC5, ZER1, ZSWIM8
